Organism: Homo sapiens
Source: miEAA, NPInter mature

microRNAs (3):
hsa-miR-302a-3p hsa-miR-5688 hsa-miR-495-3p

microRNA set: NONHSAG015151
